Compound: WAY-620220
Species: Homo sapiens
Database: Probes & Drugs

Targets (5):
- 56K.02/CGD6_20: biochemical pActivity 7.93
- KMT2A (lysine methyltransferase 2A): biochemical pActivity 4.75
- MAPT (microtubule associated protein tau): biochemical pActivity 4.53
- MEN1 (menin 1): biochemical pActivity 4.75
- RORC (RAR related orphan receptor C): biochemical pActivity 5.2
